Organism: Mus musculus
Source: miEAA, GO Annotations indirect mature

microRNAs (4):
mmu-miR-875-3p mmu-miR-362-5p mmu-let-7b-5p mmu-miR-875-5p

microRNA set: renal absorption (GO:0070293)
